p24 cargo receptor complex
Aspergillus nidulans FGSC A4, Gene Ontology annotations

A conserved, hetero-oligomeric (often tetrameric) cycling ER-Golgi protein complex that selectively recruits secretory cargo, especially GPI-anchored proteins, into COPII vesicles and helps maintain early secretory pathway organization. A functional p24 complex typically contains one member of each subfamily of p24 proteins, alpha, beta, gamma and delta.

Identifier: GO:7770070
Synonyms: p24 complex
Parent terms: is a cargo receptor complex
Aspect: cellular component
Evidence codes: IEA electronic annotation

Genes annotated directly: part of, IEA (4):
erv25, ANIA_01154, ANIA_04446, ANIA_08194
